Organism: Caenorhabditis elegans
Source: Gene Ontology annotations
Aspect: cellular component
Evidence codes: IBA biological aspect of ancestor; IEA electronic annotation; ISS sequence or structural similarity

Genes annotated directly (3):
- ggtb-1 (putative geranylgeranyl transferase type-2 subunit beta): part of, ISS; IBA
- M57.2: part of, IBA
- rep-1: part of, IEA; IBA

GO term: Rab-protein geranylgeranyltransferase complex
An protein-containing complex which catalyzes of the transfer of a geranyl-geranyl group from geranylgeranyl pyrophosphate to a Rab protein. In mammals it is composed of an alpha and a beta subunit, and associates with an accessory protein Rep (Rab escort protein).
Identifier: GO:0005968
Synonyms: GGTase-II complex; Rab geranylgeranyltransferase complex; RabGGTase complex
Parent terms: is a transferase complex; part of cytoplasm
